Transcription factor: Gata5 (GATA binding protein 5)
Species: Mus musculus
Database: DoRothEA, low-confidence levels D and E
Confidence scale: A (highest, curated) to E (lowest, predicted from motifs or co-expression)

Confidence E, negative mode of regulation (1):
- Lct (lactase)

Confidence E, positive mode of regulation (524):
1110065P20Rik, 3110001I22Rik, 4930562C15Rik, Aadacl4, Aadacl4fm1, AAdacl4fm3, Aadacl4fm4, Aadacl4fm5, Aatf, Abcc1, Ablim2, Acaca, Acin1, Acss2, Adamtsl2, Adgrd1, Ago3, Aif1, Airim, Akr1e1, Allc, Aoah, Ap1m1, Ap2b1, Ap5s1,
Apbb2, Aqp8, Arhgef1, Arhgef26, Arid1a, Armh2, Asb11, Asb16, Atp12a, Atp13a1, Atp8a2, Avl9, AW554918, B4galnt3, Babam2, Bahd1, BB287469, Bbox1, Bbs9, Bche, Bcl2l1, Bcl7c, Begain, Bfsp1, Bmf,
Bnc1, Bpifa3, Bpifb3, Brd4, Brpf3, Btbd9, C1qtnf6, C2cd2, C3, C3ar1, C7, Ca11, Cables1, Calhm2, Calml3, Calr, Camsap3, Camta2, Capsl, Capzb, Carmil1, Catsper2, Ccdc25, Ccdc27, Ccdc77,
Ccm2l, Ccp110, Cd27, Cdc25b, Cdc42, Cdc42ep3, Cdh9, Cep89, Cers4, Cfap410, Cfd, Cgn, Chl1, Chrdl1, Chrna7, Chst9, Cimip4, Ckmt1, Clasp2, Cldn11, Cldn14, Clec4e, Clic5, Clic6, Clip3,
Clps, Clstn3, Clta, Cmpk2, Col8a2, Colec11, Cramp1, Crem, Csf1, Csmd1, Cst9, Cstdc2, Ctnnbl1, Ctps1, Cttnbp2, Cyb5r3, Cybrd1, Cylc1, Cyp27a1, Cyp4f18, Dact3, Dbnl, Dcaf8l, Ddx3y, Dedd2,
Defb13, Defb15, Defb22, Defb29, Defb34, Dmtn, Dnhd1, Donson, Dsc3, Dthd1, Duox1, Dusp21, Dyrk1a, Ebf2, Ece1, Eci1, Edaradd, Efemp1, Eif1a, Eif2ak4, Elac2, Emc9, Enox1, Entrep2, Epb41,
Eps8l2, Erc1, Erg, Etv4, Evc2, Ext2, Ezh1, F10, F3, Faim2, Fam110d, Fam193a, Fam98b, Fbln1, Fbxo2, Fcgrt, Fdft1, Fgd4, Fhod3, Flt1, Foxf2, Foxred2, Foxs1, Frem1, Frmd5,
Frmpd3, Fyb1, Garem1, Gas6, Gata4, Gata6, Gatm, Ghrl, Gjd4, Gnb3, Gpc3, Gpn2, Gpr141, Gpr158, Gramd1a, Gsn, Guca2a, Heatr9, Hic1, Hint2, Hivep1, Hmga1, Hmga1b, Hmgb1, Hmgb4,
Hnrnpl, Hnrnpr, Hoxb6, Hp, Hpn, Ice1, Ifne, Ift88, Iftap, Igfbp6, Iglc1, Iglc2, Iglc3, Iglc4, Igsf9, Il11ra1, Il11ra2, Il5ra, Ildr2, Ino80, Irak3, Irf4, Isl1, Itpr2, Itsn1,
Jcad, Kazn, Kcnab2, Kcnip4, Kcnj6, Kcns1, Kcnt2, Klf17, Klhdc3, Kndc1, Krt28, Krtap1-3, Krtap1-4, Krtap1-5, Krtap10-10, Krtap10-4, Krtap5-2, Krtap9-3, L3mbtl1, L3mbtl4, Ldb2, Limch1, Lmntd1, Lonrf1, Lox,
Loxl2, Lrp2, Lrrc2, Lrtm2, Lsm5, Lsr, Lum, Mageb16, Mageb18, Magix, Mast1, Matn2, Mbtps2, Mc2r, Memo1, Mfap4, Mical3, Mid1, Mios, Misp3, Mmp15, Mmp23, Mpdz, Mpped2, Mrgprf,
Mrtfb, Mst1, Muc16, Myl3, Mylk, Naa60, Nadk2, Nagpa, Nbea, Ncapg, Ncoa1, Nipbl, Nkx2-3, Nr2f1, Nrl, Nsd2, Nsd3, Nucb2, Nudt3, Nyap1, Olfml1, Or10g3, Or10g3b, Or10h28, Or11a4,
Or2h2, Or4e2, Or4n5, Or51f1, Or51f1d, Or51f1e, Or51i2, Or51m1, Or51s1, Or52l1, Or52n2, Or52n2b, Or52n2c, Otud7a, Pabpc1l, Pax6, Pcdh10, Pcsk2, Pcyt1b, Pgap2, Pgap3, Pgd, Phex, Pi16, Pink1,
Pisd, Pkig, Plat, Plcb4, Plcxd3, Plekha5, Plekha7, Plgrkt, Pnkd, Podn, Pomp, Pparg, Ppargc1a, Pphln1, Ppil1, Ppip5k1, Ppp1r17, Ppp1r3e, Ppt1, Prkcq, Prkcz, Prkd3, Prl, Prom1, Prr15,
Prss1, Prss2, Prss3, Prss55, Psapl1, Psma6, Ptk2b, Ptprf, Ptprq, R3hdml, Rab11fip1, Rab12, Ralgapb, Rapgefl1, Rarres2, Rasl12, Rassf7, Rbmy, Rbp1, Rbpms, Rcan3, Reck, Rere, Rflna, Rhbdl1,
Rnase1, Rnf182, Rnf220, Rpa3, Rpap1, Rragc, Rspo1, Rtcb, Rtl8a, Rtl8b, Rtl8c, Rwdd2b, Saa4, Sall3, Samd11, Sbf2, Scara5, Scgn, Scn11a, Sdf4, Septin12, Serping1, Setd5, Sez6l2, Sgca,
Sgcz, Sh3kbp1, Slc12a6, Slc13a5, Slc17a4, Slc25a35, Slc5a1, Slc6a13, Slit3, Smc1b, Smchd1, Smim14, Smtnl2, Snph, Sox6, Spast, Spata31g1, Spg11, Spink4, Spns1, Spocd1, Srpx, Srrd, Srrm3, Stard13,
Stk32b, Sugp1, Sun1, Syt10, Tas2r103, Tas2r109, Tas2r110, Tas2r113, Tas2r115, Tas2r116, Tas2r117, Tas2r123, Tas2r125, Tas2r129, Tas2r140, Tceal3, Tceal5, Tceal6, Tcim, Tex101, Tex26, Tgif1, Tgm6, Thoc5, Thrap3,
Tiam1, Timm50, Timp2, Tlx1, Tm9sf1, Tmco4, Tmco5a, Tmem106b, Tmem229a, Tmem51, Tnfaip8l1, Tnfrsf19, Tnfrsf8, Tnfsf13, Tnks, Tnrc6b, Tns2, Tns4, Trim12a, Trim12c, Trim16, Trim30a, Trim30c, Trim30d, Trim40,
Trim46, Trim5, Trio, Trmt44, Trp53i11, Try10, Try4, Try5, Ttc22, Ttc39b, Tubg2, Tyro3, Ube2g2, Ube2k, Ucn, Unc13b, Upb1, Usp31, Uts2, Uty, Vgll4, Vtn, Vwf, Wdcp, Wnt2,
Wnt4, Wnt5b, Wscd1, Wt1, Xaf1, Xylb, Yju2b, Zbtb5, Zbtb8a, Zbtb9, Zfp106, Zfp146, Zfp24, Zfp280b, Zfp395, Zfp457, Zfp526, Zfp595, Zfp65, Zfp691, Zfp738, Zfp78, Zfp953, Zzef1
